Organism: Saccharomyces cerevisiae S288C
Source: Gene Ontology annotations
Aspect: biological process
Evidence codes: IEA electronic annotation; IGI genetic interaction; IMP mutant phenotype; NAS non-traceable author statement

Genes annotated directly (11):
- REF2 (RNA-processing protein REF2): involved in, IMP PMID:12773397
- NRD1 (Nrd1 complex RNA-binding subunit): involved in, IMP PMID:11565036; NAS PMID:11565036; IEA
- PAP1 (polynucleotide adenylyltransferase PAP1): involved in, IGI with RRP6 PMID:18951092
- PTI1 (cleavage polyadenylation factor subunit PTI1): involved in, IMP PMID:12773397
- NAB3 (Nab3p): involved in, IMP PMID:11565036; NAS PMID:11565036
- SEN1 (DNA/RNA helicase SEN1): involved in, IMP PMID:11565036; NAS PMID:11565036
- PAF1 (Paf1p): involved in, IMP PMID:16246725
- YSH1 (cleavage polyadenylation factor subunit YSH1): involved in, IMP PMID:18971324
- CTR9 (Ctr9p): involved in, IMP PMID:16246725
- RTF1 (RNA polymerase-associated protein): involved in, IMP PMID:16246725
- SWD2 (WD-repeat containing protein SWD2): involved in, IMP PMID:15146080

Complexes and other annotated entities (1):
- NRD1 snoRNA termination complex: involved in, NAS PMID:11565036

Further genes annotated to more specific terms (17):
CBF5, LRP1, MTR3, MTR4, NOP1, NOP56, NOP58, PAP2, PXR1, RRP4, RRP40, RRP46, RRP6, SKI6, SNU13, TRF5, YMR265C

GO term: sno(s)RNA 3'-end processing
Any process involved in forming the mature 3' end of a snoRNA family molecule, also referred to as an sRNA in Archaea.
Identifier: GO:0031126
Synonyms: sno(s)RNA 3' end processing
Parent terms: is a RNA 3'-end processing; is a sno(s)RNA processing
Child terms with annotated genes: box C/D sno(s)RNA 3'-end processing (6); box H/ACA sno(s)RNA 3'-end processing (1); poly(A)-dependent snoRNA 3'-end processing (10)
